GO term: DNA-directed RNA polymerase activity
Species: Candida tropicalis MYA-3404
Database: Gene Ontology annotations
Description: Catalysis of the reaction: nucleoside triphosphate + RNA(n) = diphosphate + RNA(n+1). Utilizes a DNA template, i.e. the catalysis of DNA-template-directed extension of the 3'-end of an RNA strand by one nucleotide at a time. Can initiate a chain 'de novo'.
Identifier: GO:0003899
Parent terms: is a 5'-3' RNA polymerase activity
Aspect: molecular function
Evidence codes: IEA electronic annotation

Genes annotated directly: enables, IEA (28):
- RPC11 (DNA-directed RNA polymerase III core subunit)
- CTRG_00812 (DNA-directed RNA polymerase III subunit)
- RPC40 (DNA-directed RNA polymerase core subunit)
- CTRG_00585 (DNA-directed RNA polymerase III core subunit)
- CTRG_01737 (DNA-directed RNA polymerase II core subunit)
- RPC19 (DNA-directed RNA polymerase core subunit)
- CTRG_04456 (DNA-directed RNA polymerase II subunit RPB2)
- CTRG_01168 (DNA-directed RNA polymerase I subunit)
- CTRG_03853 (DNA-directed RNA polymerase II core subunit)
- RPB7 (DNA-directed RNA polymerase II subunit)
- RPC53 (DNA-directed RNA polymerase III subunit)
- RPA135 (DNA-directed RNA polymerase I core subunit)
- CTRG_00281 (DNA-directed RNA polymerase core subunit)
- CTRG_03566 (DNA-directed RNA polymerase core subunit)
- RPO21 (DNA-directed RNA polymerase II subunit RPB1)
- CTRG_04517 (DNA-directed RNA polymerase III subunit)
- CTRG_06108 (DNA-directed RNA polymerase III subunit)
- RPB4 (DNA-directed RNA polymerase II subunit)
- RPO26 (DNA-directed RNA polymerase core subunit)
- CTRG_05047 (uncharacterized protein)
- RPO41 (DNA-directed RNA polymerase)
- CTRG_05399 (DNA-directed RNA polymerase III subunit)
- CTRG_03281 (uncharacterized protein)
- RPA12 (DNA-directed RNA polymerase I core subunit)
- RPC10 (DNA-directed RNA polymerase core subunit)
- CTRG_00871 (DNA-directed RNA polymerase I subunit)
- CTRG_04853 (DNA-directed RNA polymerase III subunit)
- CTRG_03283 (uncharacterized protein)
